Organism: Mus musculus
Source: MSigDB 2026.2.Mm, Reactome pathways

Members (1885):
1600012H06Rik, 2310033P09Rik, A1bg, A2m, Aamp, Abca13, Abce1, Abi1, Abi2, Abl1, Abl2, Acaa1b, Acly, Acp3, Actb, Actg1, Actr10, Actr1a, Actr1b, Actr2, Actr3, Adam10, Adam8, Adar, Adgre5,
Adgrg3, Adrm1, Aga, Ager, Agl, Agpat2, Ahsg, Aicda, Aim2, Akt1, Akt2, Akt3, Alad, Aldh3b1, Aldoa, Aldoc, Alox5, Alpk1, Ampd3, Anapc1, Anapc10, Anapc11, Anapc13, Anapc2, Anapc4,
Anapc5, Anapc7, Ano6, Anpep, Anxa2, Aoc1, Ap1b1, Ap1g1, Ap1m1, Ap1m2, Ap1s1, Ap1s2, Ap1s3, Ap2a1, Ap2a2, Ap2b1, Ap2m1, Ap2s1, Apaf1, Apeh, Apex2, Apob, App, Aprt, Arel1,
Arf1, Arg1, Arhgap45, Arhgap9, Arih1, Arih2, Arl8a, Armc8, Arpc1a, Arpc1b, Arpc2, Arpc3, Arpc4, Arpc5, Arsa, Arsb, Art1, Asah1, Asb1, Asb10, Asb11, Asb12, Asb13, Asb14, Asb16,
Asb17, Asb18, Asb4, Asb5, Asb6, Asb7, Asb8, Asb9, Atad3a, Atf1, Atf2, Atg7, Atox1, Atp11a, Atp11b, Atp6ap2, Atp6v0a1, Atp6v0a2, Atp6v0a4, Atp6v0b, Atp6v0c, Atp6v0d1, Atp6v0d2, Atp6v0e, Atp6v0e2,
Atp6v1a, Atp6v1b1, Atp6v1b2, Atp6v1c1, Atp6v1c2, Atp6v1d, Atp6v1e1, Atp6v1e2, Atp6v1f, Atp6v1g1, Atp6v1g2, Atp6v1g3, Atp6v1h, Atp7a, Atp8a1, Atp8b4, AY761185, B2m, B3gnt3, B4galt1, Baiap2, Bcap31, Bcl10, Bcl2, Bcl2l1,
Becn1, Bin2, Birc2, Birc3, Blmh, Blnk, Bpi, Bpifa1, Bpifa2, Bpifb1, Bpifb2, Bpifb4, Bpifb6, Bri3, Brk1, Brwd1, Bst1, Bst2, Btbd1, Btbd6, Btk, Btn1a1, Btn2a2, Btnl2, Btnl9,
C1qa, C1qb, C1qbp, C1qc, C1ra, C1s2, C2, C3, C3ar1, C4b, C5ar1, C5ar2, C6, C7, C8a, C8b, C8g, C9, Cab39, Calm1, Calm2, Calm3, Calm4, Calr, Camk2a,
Camk2b, Camk2d, Camk2g, Camp, Cand1, Cant1, Canx, Cap1, Capn1, Capza2, Card11, Card9, Casp1, Casp2, Casp3, Casp4, Casp8, Casp9, Cat, Cbl, Cblb, Cbll1, Ccnd1, Ccnf, Ccr6,
Cct2, Cct8, Cd101, Cd14, Cd160, Cd177, Cd180, Cd19, Cd1d1, Cd200, Cd200r2, Cd207, Cd209a, Cd22, Cd226, Cd247, Cd27, Cd274, Cd28, Cd300e, Cd300lb, Cd300ld, Cd300ld2, Cd300ld3, Cd300ld4,
Cd300ld5, Cd300lf, Cd300lg, Cd34, Cd36, Cd3d, Cd3e, Cd3g, Cd4, Cd40, Cd40lg, Cd44, Cd46, Cd47, Cd53, Cd55, Cd59b, Cd63, Cd68, Cd70, Cd74, Cd79a, Cd79b, Cd80, Cd81,
Cd86, Cd8a, Cd8b1, Cd93, Cd96, Cda, Cdc16, Cdc20, Cdc23, Cdc26, Cdc27, Cdc34, Cdc42, Cdk1, Cdk13, Cdk4, Cdkn1b, Ceacam1, Ceacam2, Cenpe, Cenps, Cenpx, Cep290, Cfb, Cfd,
Cfh, Cfhr1, Cfi, Cfp, Chga, Chi3l1, Chit1, Chrnb4, Chuk, Ckap4, Clcf1, Clec12a, Clec2e, Clec4a2, Clec4a3, Clec4a4, Clec4b1, Clec4b2, Clec4d, Clec4e, Clec4g, Clec4n, Clec5a, Clta, Cltc,
Clu, Cmtm6, Cnn2, Cnpy3, Cntf, Cntfr, Col17a1, Colec10, Colec11, Commd3, Commd9, Copb1, Cops5, Cotl1, Cpb2, Cpn1, Cpn2, Cpne1, Cpne3, Cpped1, Cr1l, Cracr2a, Creb1, Creg1, Crisp2,
Crispld2, Crk, Crkl, Crlf1, Crp, Crtam, Csf1, Csf1r, Csf2, Csf2rb, Csf3, Csk, Csnk2a1, Csnk2a2, Csnk2b, Cst3, Cstb, Ctf1, Ctla4, Ctnnb1, Ctnnbl1, Ctsa, Ctsb, Ctsc, Ctsd,
Ctse, Ctsf, Ctsg, Ctsh, Ctsk, Ctsl, Ctso, Ctss, Ctsz, Cul1, Cul2, Cul3, Cul7, Cxadr, Cxcl1, Cxcr1, Cxcr2, Cyb5r3, Cyba, Cybb, Cyfip1, Cyfip2, Cyld, Cystm1, Dad1,
Dapp1, Dcaf1, Dctn1, Dctn2, Dctn3, Dctn4, Dctn5, Dctn6, Ddost, Ddx3x, Ddx41, Defa17, Defa2, Defa20, Defa21, Defa22, Defa23, Defa24, Defa25, Defa26, Defa27, Defa28, Defa29, Defa3, Defa30,
Defa31, Defa32, Defa34, Defa35, Defa36, Defa37, Defa38, Defa39, Defa40, Defa41, Defa42, Defa43, Defa5, Defb1, Defb14, Defb18, Defb19, Defb21, Defb25, Defb28, Defb3, Defb30, Defb36, Defb4, Defb42,
Defb43, Defb47, Defb48, Degs1, Dera, Derl1, Derl2, Derl3, Det1, Dgat1, Dhx36, Dhx9, Diaph1, Dnajc13, Dnajc3, Dnajc5, Dnase1l1, Dnm1, Dnm2, Dnm3, Dock1, Dock2, Dok3, Dpp7, Dsc1,
Dsg1a, Dsn1, Dsp, Dtx3l, Dtx4, Dus2, Dusp3, Dusp4, Dusp6, Dusp7, Dync1h1, Dync1i1, Dync1i2, Dync1li1, Dync1li2, Dynll1, Dynll2, Dynlt1a, Dynlt1b, Dynlt1c, Dynlt1f, Dzip3, Ear1, Ear10, Ear14,
Ear2, Ear6, Ebi3, Ecsit, Eda, Eda2r, Edar, Edaradd, Eea1, Eed, Eef1a1, Eef2, Eif2ak2, Eif4a1, Eif4a2, Eif4a3, Eif4e, Eif4e2, Eif4e3, Eif4g1, Eif4g2, Eif4g3, Elane, Elmo1, Elmo2,
Elob, Eloc, Enpp4, Ep300, Eppin, Epx, Erap1, Erlec1, Erlin1, Erlin2, Erp44, Exo1, Ezh2, F12, F2, Faap100, Faap20, Faap24, Fabp5, Fadd, Faf2, Fanca, Fancb, Fancc, Fance,
Fancf, Fancg, Fancl, Fancm, Fbxl12, Fbxl13, Fbxl14, Fbxl15, Fbxl16, Fbxl19, Fbxl20, Fbxl21, Fbxl3, Fbxl4, Fbxl5, Fbxl7, Fbxl8, Fbxo10, Fbxo11, Fbxo15, Fbxo17, Fbxo2, Fbxo21, Fbxo22, Fbxo27,
Fbxo30, Fbxo31, Fbxo32, Fbxo4, Fbxo40, Fbxo41, Fbxo44, Fbxo6, Fbxo7, Fbxo9, Fbxw10, Fbxw11, Fbxw17, Fbxw2, Fbxw4, Fbxw5, Fbxw7, Fbxw8, Fbxw9, Fcer1a, Fcer1g, Fcgr1, Fcgr4, Fcna, Fcnb,
Fga, Fgb, Fgg, Fgl2, Fgr, Fkbp1a, Fkbp5, Flg2, Flnb, Flt3l, Fnta, Folr2, Fos, Foxo3, Fpr1, Fpr2, Frk, Frmpd3, Fth1, Ftl2-ps, Fuca1, Fuca2, Furin, Fyb1, Fyn,
Fzr1, Gaa, Galns, Gan, Gbp2, Gbp5, Gca, Gdi2, Ggh, Gh, Ghdc, Ghr, Gla, Glb1, Glipr1, Glmn, Gm2a, Gmfg, Gns, Golga7, Gpi1, Gpr84, Grap2, Grb10, Grb2,
Grn, Gsdmd, Gsdme, Gsk3b, Gsn, Gstp1, Gusb, Gyg1, Gzmm, H2-DMa, H2-DMb1, H2-Ea, H2-Eb1, H2-Eb2, H2-M1, H2-M10.1, H2-M10.2, H2-M10.3, H2-M10.4, H2-M10.5, H2-M10.6, H2-M11, H2-M2, H2-M3, H2-M5,
H2-M9, H2-Oa, H2-Ob, H2-Q10, H2-Q7, H2-T22, H2ab1, H2ab2, H2ab3, H2ac1, H2ac10, H2ac11, H2ac12, H2ac13, H2ac15, H2ac18, H2ac19, H2ac20, H2ac22, H2ac23, H2ac24, H2ac4, H2ac6, H2ac7, H2ac8,
H2aj, H2ax, H2az2, H2bc1, H2bc11, H2bc12, H2bc13, H2bc15, H2bc18, H2bc21, H2bc22, H2bc23, H2bc24, H2bc26, H2bc27, H2bc3, H2bc4, H2bc6, H2bc7, H2bc8, H2bc9, H3c1, H3c10, H3c11, H3c13,
H3c14, H3c15, H3c2, H3c3, H3c4, H3c6, H3c7, H3c8, H3f3a, H3f3b, H4c1, H4c11, H4c12, H4c14, H4c16, H4c17, H4c18, H4c2, H4c3, H4c4, H4c6, H4c8, H4c9, Hace1, Hbb-bs,
Hbb-bt, Hc, Hck, Hcst, Hebp2, Hectd2, Hectd3, Hecw2, Herc1, Herc2, Herc3, Herc4, Herc6, Hexb, Hgsnat, Hk3, Hmgb1, Hmox2, Hp, Hpse, Hras, Hrg, Hrnr, Hsp90aa1, Hsp90ab1,
Hsp90b1, Hspa1a, Hspa1b, Hspa1l, Hspa2, Hspa5, Hspa8, Huwe1, Hvcn1, Icam1, Icam2, Icam4, Icam5, Icos, Icosl, Idh1, Ifi204, Ifi205, Ifi211, Ifi30, Ifi44, Ifi44l, Ifitm1, Ifitm2, Ifitm3,
Ifitm6, Ifitm7, Ifna1, Ifna11, Ifna12, Ifna13, Ifna14, Ifna15, Ifna16, Ifna2, Ifna4, Ifna5, Ifna6, Ifna7, Ifna9, Ifnab, Ifnar1, Ifnar2, Ifnb1, Ifng, Ifngr1, Ifngr2, Ifnl2, Ifnl3, Ifnlr1,
Igf2r, Ighe, Ighg1, Ighg2c, Ighg3, Ighv1-11, Ighv1-12, Ighv1-15, Ighv1-16, Ighv1-18, Ighv1-19, Ighv1-20, Ighv1-22, Ighv1-23, Ighv1-24, Ighv1-26, Ighv1-31, Ighv1-34, Ighv1-36, Ighv1-37, Ighv1-39, Ighv1-4, Ighv1-42, Ighv1-43, Ighv1-47,
Ighv1-49, Ighv1-5, Ighv1-50, Ighv1-52, Ighv1-53, Ighv1-54, Ighv1-55, Ighv1-56, Ighv1-58, Ighv1-59, Ighv1-61, Ighv1-62-2, Ighv1-62-3, Ighv1-63, Ighv1-64, Ighv1-66, Ighv1-67, Ighv1-69, Ighv1-7, Ighv1-71, Ighv1-72, Ighv1-74, Ighv1-75, Ighv1-76, Ighv1-77,
Ighv1-78, Ighv1-80, Ighv1-81, Ighv1-82, Ighv1-84, Ighv1-85, Ighv1-9, Ighv11-1, Ighv11-2, Ighv12-3, Ighv14-1, Ighv14-2, Ighv14-3, Ighv14-4, Ighv15-2, Ighv3-1, Ighv3-3, Ighv3-4, Ighv3-5, Ighv3-6, Ighv3-8, Ighv4-1, Ighv5-12, Ighv5-12-4, Ighv5-16,
Ighv5-2, Ighv5-4, Ighv5-6, Ighv5-9, Ighv5-9-1, Ighv8-11, Ighv8-12, Ighv8-13, Ighv8-2, Ighv8-4, Ighv8-5, Ighv8-6, Ighv8-8, Ighv8-9, Igkv1-131, Igkv1-132, Igkv1-133, Igkv1-135, Igkv1-35, Igkv11-125, Igkv12-98, Igkv13-84, Igkv13-85, Igkv15-103, Igkv17-121,
Igkv18-36, Igkv2-109, Igkv2-137, Igkv20-101-2, Igkv8-21, Iglc1, Iglc2, Igll1, Ikbkb, Ikbke, Ikbkg, Il10, Il10ra, Il10rb, Il11, Il11ra1, Il12a, Il12b, Il12rb1, Il12rb2, Il13, Il13ra1, Il13ra2, Il15, Il15ra,
Il16, Il18, Il18bp, Il18r1, Il18rap, Il19, Il1a, Il1b, Il1f10, Il1r1, Il1r2, Il1rap, Il1rapl1, Il1rl1, Il1rl2, Il1rn, Il2, Il20, Il20ra, Il20rb, Il21, Il21r, Il22, Il22ra1, Il22ra2,
Il23a, Il23r, Il24, Il27, Il27ra, Il2ra, Il2rb, Il2rg, Il3, Il31, Il31ra, Il33, Il34, Il36a, Il36b, Il36g, Il36rn, Il4, Il4ra, Il5, Il5ra, Il6, Il6ra, Il6st, Il7,
Il7r, Il9, Il9r, Ilf2, Ilf3, Impdh1, Impdh2, Inpp5d, Inppl1, Iqgap1, Iqgap2, Irag2, Irak1, Irak2, Irak3, Irak4, Irf3, Irf5, Irf7, Irf9, Irs2, Isg15, Ist1, Itch, Itga4,
Itgal, Itgam, Itgav, Itgax, Itgb1, Itgb7, Itk, Itln1, Itpr1, Itpr2, Itpr3, Jak2, Jaml, Jun, Jup, Kbtbd13, Kbtbd7, Kbtbd8, Kcmf1, Kcnab2, Kctd6, Kctd7, Keap1, Kif11, Kif15,
Kif18a, Kif20a, Kif22, Kif23, Kif26a, Kif2a, Kif2b, Kif2c, Kif3a, Kif3b, Kif3c, Kif4, Kif5a, Kif5b, Kifap3, Kir3dl1, Klc1, Klc2, Klc3, Klc4, Klhl11, Klhl13, Klhl2, Klhl20, Klhl21,
Klhl22, Klhl25, Klhl3, Klhl41, Klhl42, Klhl5, Klhl9, Klkb1, Klrb1a, Klrc1, Klrc2, Klrc3, Klrd1, Klrk1, Kng2, Kpna1, Kpnb1, Kras, Krt1, Lag3, Lair1, Lamp1, Lamp2, Lamtor1, Lamtor2,
Lamtor3, Lat, Lat2, Lbp, Lck, Lcn2, Lcp2, Leap2, Lgmn, Lif, Lifr, Lilra5, Limk1, Lmo7, Lnpep, Lnx1, Lonrf1, Lpcat1, Lpo, Lrr1, Lrrc14, Lrrc41, Lrrc7, Lrsam1, Lta,
Lta4h, Ltb, Ltbr, Ltf, Ltn1, Ly86, Ly96, Lyn, Lyz2, Mad2l2, Madcam1, Magt1, Malt1, Man2b1, Manba, Map2k3, Map2k4, Map2k6, Map2k7, Map3k14, Map3k3, Map3k7, Map3k8, Mapk1, Mapk10,
Mapk11, Mapk12, Mapk13, Mapk14, Mapk3, Mapk7, Mapk8, Mapk9, Mapkap1, Mapkapk2, Mapkapk3, Mapt, Masp1, Masp2, Mavs, Mbl2, Mcemp1, Mcm3ap, Mefv, Mex3c, Mgam, Mgrn1, Mgst1, Mib2, Mif,
Mkrn1, Mlec, Mlh1, Mlst8, Mme, Mmp25, Mmp8, Mmp9, Mndal, Mospd2, Mpo, Mrc1, Mrc2, Mre11a, Ms4a2, Ms4a3, Msh2, Msh6, Mtor, Mvp, Mx2, Myd88, Myh2, Myh9, Mylip,
Myo10, Myo1c, Myo5a, Myo9b, N4bp1, Naprt, Nbeal2, Ncf1, Ncf2, Ncf4, Nck1, Nckap1, Nckap1l, Nckipsd, Ncstn, Ndufc2, Nectin2, Nedd4, Nedd4l, Nek2, Neu1, Nf2, Nfam1, Nfasc, Nfatc2,
Nfatc3, Nfkb1, Nfkb2, Nfkbia, Nfkbib, Nfkbie, Nhlrc3, Nit2, Nkiras1, Nkiras2, Nlrc5, Nlrp1a, Nlrp3, Nlrp4c, Nlrx1, Nme2, Nod1, Nod2, Nos1, Nos2, Nos3, Npc2, Npdc1, Npepps, Npm1,
Oasl1, Olfm4, Olr1, Optn, Orm1, Orm2, Orm3, Ormdl3, Os9, Osbpl1a, Oscar, Osm, Osmr, Ost4, Ostc, Ostf1, P2rx1, P2rx7, P4hb, Pa2g4, Padi2, Pafah1b2, Pag1, Pak1, Pak2,
Pak3, Panx1, Pcna, Pdap1, Pdcd1, Pdcd1lg2, Pde12, Pdia3, Pdpk1, Pdxk, Pdzd11, Pecam1, Peli1, Peli2, Peli3, Pfkl, Pgam1, Pggt1b, Pglyrp1, Pglyrp2, Pglyrp3, Pglyrp4, Pgm1, Pgm2, Pgrmc1,
Pianp, Pias1, Pigr, Pik3ap1, Pik3c3, Pik3ca, Pik3cb, Pik3cd, Pik3cg, Pik3r1, Pik3r2, Pik3r3, Pik3r4, Pik3r5, Pik3r6, Pilra, Pin1, Pja1, Pja2, Pkm, Pkp1, Pla2g2a, Pla2g6, Plac8, Plau,
Plaur, Plcg1, Plcg2, Pld2, Pld3, Pld4, Plekho2, Plpp4, Plpp5, Pms2, Pnp, Pnp2, Pold2, Polh, Ppbp, Ppia, Ppie, Ppl, Ppm1b, Ppp2ca, Ppp2cb, Ppp2r1a, Ppp2r1b, Ppp2r5a, Ppp2r5b,
Ppp2r5c, Ppp2r5d, Ppp2r5e, Ppp3ca, Ppp3cb, Ppp3r1, Prcp, Prdx4, Prdx6, Prg2, Prg3, Prkaa1, Prkaa2, Prkab1, Prkab2, Prkaca, Prkacb, Prkag1, Prkag2, Prkag3, Prkcb, Prkcd, Prkce, Prkcq, Prkg1,
Prkn, Prkra, Prl, Prlr, Prr5, Prss1, Prss1l, Prss2, Prss3, Prss3l, Prtn3, Psap, Psen1, Psg18, Psg22, Psg29, Psma1, Psma2, Psma3, Psma4, Psma5, Psma6, Psma7, Psmb1, Psmb10,
Psmb2, Psmb3, Psmb4, Psmb5, Psmb6, Psmb7, Psmb8, Psmc1, Psmc2, Psmc3, Psmc4, Psmc5, Psmc6, Psmd1, Psmd11, Psmd12, Psmd13, Psmd14, Psmd2, Psmd3, Psmd6, Psmd7, Psmd8, Psme1, Psme2,
Psme2b, Pstpip1, Ptafr, Pten, Ptges2, Ptk2, Ptk2b, Ptpn1, Ptpn11, Ptpn2, Ptpn22, Ptpn4, Ptpn6, Ptprb, Ptprc, Ptprj, Ptprn2, Ptprz1, Ptx3, Pvr, Pycard, Pygb, Pygl, Qpct, Qsox1,
Rab10, Rab14, Rab18, Rab24, Rab27a, Rab31, Rab37, Rab3a, Rab3d, Rab44, Rab4b, Rab5b, Rab5c, Rab6a, Rab7, Rab9b, Rac1, Rac2, Racgap1, Raet1e, Raf1, Rap1a, Rap1b, Rap1gap, Rap1gap2,
Rap2b, Rap2c, Rapgef1, Rapgef3, Rapgef4, Rasgrp1, Rasgrp2, Rasgrp3, Rbbp4, Rbbp6, Rbbp7, Rbck1, Rbsn, Rbx1, Rchy1, Reg3a, Reg3b, Reg3d, Reg3g, Rel, Rela, Relb, Retn, Rev1, Rev3l,
Rfc1, Rfc2, Rfc3, Rfc4, Rfc5, Rhoa, Rhof, Rhog, Rictor, Rigi, Rilp, Ripk1, Ripk2, Ripk3, Rlim, Rnase2a, Rnase2b, Rnase6, Rnasel, Rnaset2a, Rnaset2b, Rnf111, Rnf114, Rnf115, Rnf123,
Rnf126, Rnf130, Rnf138, Rnf14, Rnf144b, Rnf182, Rnf185, Rnf19a, Rnf19b, Rnf213, Rnf217, Rnf220, Rnf25, Rnf34, Rnf4, Rnf41, Rnf5, Rnf6, Rnf7, Rock1, Rpn1, Rpn2, Rps27a, Rps6ka1, Rps6ka2,
Rps6ka3, Rps6ka5, S100a1, S100a11, S100a8, S100a9, S100b, Sar1b, Sarm1, Scamp1, Sdc1, Sdcbp, Sec13, Sec23a, Sec24a, Sec24b, Sec24c, Sec24d, Sec31a, Sel1l, Sell, Serpina1c, Serpina3n, Serpinb10, Serpinb12,
Serpinb1a, Serpinb3a, Serpinb3b, Serpinb3c, Serpinb3d, Serpinb6a, Serping1, Sftpa1, Sftpd, Sh2b1, Sh2b3, Sh3gl2, Sh3glb2, Sh3kbp1, Sh3rf1, Shc1, Siah1a, Siah2, Siglec1, Siglec15, Siglece, Siglecf, Siglecg, Sipa1, Sirpa,
Skp1, Skp2, Sla, Sla2, Slamf6, Slamf7, Slc11a1, Slc15a4, Slc27a2, Slc2a3, Slc2a5, Slc44a2, Slco4c1, Slpi, Smarca4, Smurf1, Smurf2, Snap23, Snap25, Snap29, Snca, Socs1, Socs2, Socs3, Socs5,
Socs6, Sos1, Sos2, Sphk1, Spop, Spsb1, Spsb2, Spsb4, Sptan1, Sptbn2, Sqstm1, Src, Srp14, Stat2, Stat3, Stat5a, Stat5b, Stat6, Stbd1, Stim1, Sting1, Stk10, Stk11ip, Stom, Stt3a,
Stt3b, Stub1, Stx1a, Stx3, Stx4a, Stxbp2, Sugt1, Sumo1, Surf4, Suz12, Svip, Svs3b, Syk, Syngr1, Tab1, Tab2, Tab3, Tank, Tap1, Tap2, Tapbp, Tarbp2, Tarm1, Tasl, Tax1bp1,
Tbc1d10c, Tbk1, Tcirg1, Them4, Thop1, Ticam1, Ticam2, Tifa, Timp2, Tirap, Tlr1, Tlr2, Tlr4, Tlr6, Tlr7, Tlr8, Tlr9, Tmbim1, Tmc6, Tmem179b, Tmem258, Tmem30a, Tmem63a, Tnf, Tnfaip3,
Tnfaip6, Tnfrsf11a, Tnfrsf11b, Tnfrsf12a, Tnfrsf13b, Tnfrsf13c, Tnfrsf14, Tnfrsf17, Tnfrsf18, Tnfrsf1a, Tnfrsf1b, Tnfrsf25, Tnfrsf4, Tnfrsf8, Tnfrsf9, Tnfsf11, Tnfsf12, Tnfsf13, Tnfsf13b, Tnfsf14, Tnfsf15, Tnfsf18, Tnfsf4, Tnfsf8, Tnfsf9,
Tnip2, Tollip, Tom1, Tomm70a, Tpp2, Traf2, Traf3, Traf6, Traf7, Traip, Trappc1, Trat1, Trav16, Trav19, Trbc1, Trbc2, Trbv16, Trem1, Trem2, Treml1, Treml2, Treml4, Trib3, Trim11, Trim21,
Trim25, Trim32, Trim36, Trim37, Trim39, Trim41, Trim50, Trim56, Trim69, Trim71, Trim9, Trip12, Trp53, Trpc1, Trpm2, Try10, Try4, Try5, Tslp, Tspan14, Ttr, Tuba1a, Tuba1b, Tuba1c, Tuba3a,
Tuba3b, Tuba4a, Tuba8, Tubal3, Tubb1, Tubb2a, Tubb2b, Tubb3, Tubb4a, Tubb4b, Tubb5, Tubb6, Tusc3, Txk, Txlna, Txn1, Txndc5, Txnip, Tyk2, Tyrobp, Uba1, Uba3, Uba5, Uba52, Uba52rt,
Uba6, Uba7, Ubac1, Ubb, Ubc, Ube2a, Ube2b, Ube2c, Ube2d1, Ube2d2a, Ube2d3, Ube2e1, Ube2e2, Ube2e3, Ube2f, Ube2g1, Ube2g2, Ube2h, Ube2j1, Ube2j2, Ube2k, Ube2l3, Ube2l6, Ube2m, Ube2n,
Ube2o, Ube2q1, Ube2q2, Ube2r2, Ube2s, Ube2v1, Ube2v2, Ube2w, Ube2z, Ube3a, Ube3b, Ube3c, Ube3d, Ube4a, Ubox5, Ubr1, Ubr2, Ubr4, Ufl1, Ulbp1, Unc13d, Unc93b1, Unkl, Usp14, Usp18,
Vamp2, Vamp3, Vamp8, Vapa, Vat1, Vav1, Vav2, Vav3, Vcam1, Vcl, Vcp, Vhl, Vnn1, Vps35l, Vrk3, Vtn, Wasf1, Wasf2, Wasf3, Wipf1, Wipf3, Wsb1, Wwp1, Xdh, Xrcc5,
Xrcc6, Ybx1, Yes1, Ypel5, Ywhab, Ywhag, Ywhaz, Zap70, Znrf1, Znrf2

Set: REACTOME_IMMUNE_SYSTEM
Immune System
Exact source: R-MMU-168256
